# PD091267

Organism: Homo sapiens
Source: Probes & Drugs

Targets (4):
- OPRM1 (opioid receptor mu 1): biochemical pActivity 5.74; cellular pActivity 5.75
- OPRK1 (opioid receptor kappa 1): cellular pActivity 6.57
- OPRL1 (opioid related nociceptin receptor 1): cellular pActivity 8.42
- OPRD1 (opioid receptor delta 1): cellular pActivity 5.81
